JMJD6 (jumonji domain containing 6, arginine demethylase and lysine hydroxylase) (part 5 of 5)
Homo sapiens, GTRD 20.06

Method: at least one ChIP-seq meta-cluster of the factor in the promoter, -1000 to +100 bp from the transcription start site

Bound genes, continued:
SEPTIN2, SEPTIN3, SEPTIN5, SEPTIN7, SEPTIN7-DT, SEPTIN7P2, SEPTIN7P9, SEPTIN8, SEPTIN9, SERAC1, SERBP1, SERF2, SERGEF, SERHL2, SERINC1, SERINC2, SERINC4, SERINC5, SERP1, SERPINB1, SERPINB6, SERPINB8, SERPINE1, SERPINE2, SERPINH1,
SERPINI1, SERTAD1, SERTAD2, SERTAD3, SESN1, SESN2, SESTD1, SET, SETBP1, SETBP1-DT, SETD1A, SETD2, SETD3, SETD5, SETD9, SETDB1, SETDB2, SETMAR, SETX, SEZ6, SEZ6L, SEZ6L2, SF1, SF3A1, SF3A2,
SF3A3, SF3B1, SF3B2, SF3B3, SF3B4, SF3B5, SF3B6, SFI1, SFMBT1, SFMBT2, SFPQ, SFR1, SFRP2, SFSWAP, SFT2D1, SFT2D2, SFT2D3, SFXN4, SFXN5, SGCB, SGCE, SGF29, SGK1, SGK3, SGMS1,
SGMS2, SGO1, SGO2, SGPL1, SGPP1, SGSH, SGSM1, SGSM2, SGSM3, SGTA, SGTB, SH2B1, SH2B2, SH2B3, SH2D6, SH2D7, SH3BGR, SH3BGRL, SH3BGRL2, SH3BGRL3, SH3BP1, SH3BP2, SH3BP4, SH3BP5, SH3BP5L,
SH3D19, SH3GL1, SH3GLB1, SH3GLB2, SH3KBP1, SH3PXD2B, SH3RF1, SH3RF2, SH3RF3, SH3TC1, SH3YL1, SHANK2, SHARPIN, SHB, SHBG, SHC1, SHC3, SHC4, SHFL, SHH, SHISA3, SHISA4, SHISA5, SHISA8, SHISAL2A,
SHISAL2B, SHKBP1, SHLD1, SHLD2, SHLD3, SHMT1, SHMT2, SHOC2, SHOX2, SHPK, SHPRH, SHROOM2, SHROOM3, SHTN1, SIAE, SIAH1, SIAH2, SIDT1, SIDT2, SIGLEC15, SIGMAR1, SIK2, SIK3, SIKE1, SIL1,
SIM1, SIM2, SIMC1, SIN3A, SIN3B, SINHCAF, SIPA1, SIPA1L1, SIRAL1, SIRAL2, SIRPA, SIRT1, SIRT2, SIRT3, SIRT4, SIRT5, SIRT6, SIRT7, SIVA1, SIX1, SIX2, SIX3-AS1, SIX4, SIX6, SKA1,
SKA2, SKA3, SKAP2, SKI, SKIC2, SKIC3, SKIC8, SKIDA1, SKIL, SKP1, SKP2, SLAIN1, SLAIN2, SLBP, SLC10A3, SLC10A7, SLC11A2, SLC12A2, SLC12A2-DT, SLC12A4, SLC12A5-AS1, SLC12A6, SLC12A7, SLC12A8, SLC12A9,
SLC12A9-AS1, SLC14A2, SLC15A4, SLC16A1, SLC16A10, SLC16A12, SLC16A13, SLC16A14, SLC16A2, SLC16A3, SLC16A6, SLC16A9, SLC17A5, SLC18B1, SLC19A1, SLC19A2, SLC1A2, SLC1A2-AS2, SLC1A3, SLC1A4, SLC1A5, SLC1A6, SLC20A1, SLC20A2, SLC22A17,
SLC22A23, SLC22A4, SLC24A1, SLC24A3, SLC25A1, SLC25A10, SLC25A11, SLC25A12, SLC25A13, SLC25A14, SLC25A16, SLC25A19, SLC25A20, SLC25A22, SLC25A24, SLC25A25, SLC25A28, SLC25A29, SLC25A3, SLC25A32, SLC25A33, SLC25A35, SLC25A36, SLC25A37, SLC25A38,
SLC25A39, SLC25A3P1, SLC25A4, SLC25A40, SLC25A42, SLC25A44, SLC25A45, SLC25A46, SLC25A48, SLC25A5, SLC25A5-AS1, SLC25A51, SLC25A53, SLC25A6, SLC26A11, SLC26A2, SLC26A6, SLC27A1, SLC27A4, SLC27A5, SLC28A2-AS1, SLC29A1, SLC29A2, SLC29A3, SLC2A1,
SLC2A1-DT, SLC2A11, SLC2A12, SLC2A13, SLC2A14, SLC2A4, SLC2A4RG, SLC2A6, SLC2A8, SLC30A1, SLC30A10, SLC30A2, SLC30A3, SLC30A5, SLC30A6, SLC30A6-DT, SLC30A7, SLC30A9, SLC31A1, SLC31A2, SLC32A1, SLC33A1, SLC33A2, SLC35A1, SLC35A3,
SLC35A4, SLC35A5, SLC35B1, SLC35B2, SLC35B3, SLC35B4, SLC35C1, SLC35D2, SLC35D3, SLC35D4, SLC35E1, SLC35E2B, SLC35E3, SLC35E4, SLC35F1, SLC35F2, SLC35F3, SLC35F5, SLC35G1, SLC35G2, SLC35H1, SLC36A1, SLC36A4, SLC37A1, SLC37A2,
SLC37A3, SLC37A4, SLC38A10, SLC38A2, SLC38A2-AS1, SLC38A4-AS1, SLC38A6, SLC38A7, SLC38A9, SLC39A1, SLC39A10, SLC39A11, SLC39A13, SLC39A14, SLC39A3, SLC39A6, SLC39A7, SLC39A8, SLC39A9, SLC3A2, SLC40A1, SLC41A1, SLC41A3, SLC41A3-AS1, SLC43A1,
SLC43A2, SLC44A1, SLC44A3, SLC44A3-AS1, SLC45A4, SLC46A1, SLC46A3, SLC48A1, SLC49A4, SLC4A11, SLC4A1AP, SLC4A2, SLC4A3, SLC4A4, SLC4A5, SLC4A7, SLC4A8, SLC4A8-AS1, SLC50A1, SLC52A2, SLC5A3, SLC5A4-AS1, SLC5A6, SLC60A1, SLC60A2,
SLC60A2-DT, SLC61A1, SLC66A1, SLC66A2, SLC66A3, SLC6A1, SLC6A4, SLC6A6, SLC6A8, SLC71A1, SLC71A2, SLC71A3P, SLC75A1, SLC7A1, SLC7A2, SLC7A5, SLC7A5P1, SLC7A6, SLC7A6OS, SLC7A7, SLC7A8, SLC8B1, SLC9A1, SLC9A2, SLC9A3-OT1,
SLC9A5, SLC9A6, SLC9A7, SLC9A8, SLC9B2, SLC9D1, SLCO1C1, SLCO2A1, SLCO3A1, SLCO4A1, SLCO4A1-AS1, SLCO5A1, SLCO5A1-AS1, SLF2, SLFN5, SLIRP, SLIRP-OT1, SLIT1, SLK, SLMAP, SLTM, SLU7, SLX4IP, SLX9, SMAD1,
SMAD2, SMAD3, SMAD4, SMAD5, SMAD6, SMAD7, SMAGP, SMAP1, SMAP2, SMARCA1, SMARCA2, SMARCA4, SMARCAD1, SMARCAD1-DT, SMARCAL1, SMARCC1, SMARCC2, SMARCD1, SMARCD2, SMARCD3, SMARCE1, SMC1A, SMC1B, SMC3, SMC4,
SMC5, SMC6, SMCHD1, SMCO4, SMCR8, SMDT1, SMG1, SMG1P1, SMG1P3, SMG1P5, SMG5, SMG6, SMG7, SMG7-AS1, SMG8, SMG9, SMIM10L1, SMIM12, SMIM13, SMIM14, SMIM14-DT, SMIM15, SMIM18, SMIM19, SMIM2-AS1,
SMIM20, SMIM26, SMIM29, SMIM30, SMIM43, SMIM5, SMIM7, SMKR1, SMNDC1, SMO, SMOC1, SMOX, SMPD1, SMPD2, SMPD3, SMPD4, SMPD4BP, SMPDL3A, SMS, SMTN, SMTNL2, SMUG1, SMURF1, SMURF2, SMYD2,
SMYD3, SMYD4, SMYD5, SNAI1, SNAI2, SNAI3, SNAI3-AS1, SNAP23, SNAP25-AS1, SNAP29, SNAP47, SNAP91, SNAPC1, SNAPC2, SNAPC3, SNAPC4, SNAPC5, SNAPIN, SNCAIP, SNCB, SND1, SNED1, SNF8, SNHG1, SNHG10,
SNHG11, SNHG12, SNHG15, SNHG16, SNHG17, SNHG19, SNHG20, SNHG21, SNHG25, SNHG29, SNHG3, SNHG31, SNHG32, SNHG33, SNHG4, SNHG5, SNHG7, SNHG8, SNIP1, SNN, SNORA10, SNORA13, SNORA14B, SNORA16A, SNORA17A,
SNORA17B, SNORA21, SNORA24, SNORA24B, SNORA26, SNORA44, SNORA50C, SNORA57, SNORA64, SNORA71D, SNORA73A, SNORA78, SNORA7A, SNORA80B, SNORA84, SNORA9, SNORD101, SNORD104, SNORD105, SNORD110, SNORD118, SNORD12C, SNORD13, SNORD15A, SNORD1C,
SNORD24, SNORD25, SNORD26, SNORD27, SNORD28, SNORD32A, SNORD33, SNORD42B, SNORD43, SNORD46, SNORD48, SNORD49A, SNORD50B, SNORD54, SNORD55, SNORD58A, SNORD58B, SNORD59A, SNORD60, SNORD61, SNORD84, SNORD95, SNRK, SNRNP200, SNRNP25,
SNRNP35, SNRNP40, SNRNP48, SNRNP70, SNRPA, SNRPA1, SNRPA1-DT, SNRPB, SNRPB2, SNRPC, SNRPD1, SNRPD2, SNRPD3, SNRPE, SNRPF, SNRPF-DT, SNRPG, SNTB2, SNTN, SNU13, SNUPN, SNX1, SNX10, SNX10-AS1, SNX11,
SNX12, SNX13, SNX14, SNX15, SNX16, SNX17, SNX18, SNX19, SNX21, SNX24, SNX25, SNX27, SNX29, SNX3, SNX30, SNX30-DT, SNX33, SNX4, SNX5, SNX6, SNX7, SNX8, SNX9, SOAT1, SOBP,
SOCS1, SOCS2, SOCS2-AS1, SOCS3, SOCS3-DT, SOCS5, SOCS6, SOCS7, SOD1, SOD2, SON, SORBS1, SORBS2, SORBS3, SORCS2, SORL1, SOS1, SOS2, SOWAHC, SOX1, SOX1-OT, SOX10, SOX11, SOX12, SOX13,
SOX2, SOX2-OT, SOX21, SOX21-AS1, SOX5, SOX6, SOX8, SOX9, SOX9-AS1, SP1, SP110, SP2, SP3, SP4, SP5, SP7, SP9, SPA17, SPAAR, SPACA5, SPACA6, SPACA9, SPAG1, SPAG16, SPAG4,
SPAG5, SPAG7, SPAG8, SPAG9, SPANXB1, SPARCL1, SPART, SPART-AS1, SPAST, SPATA1, SPATA13, SPATA17, SPATA2, SPATA20, SPATA24, SPATA2L, SPATA33, SPATA4, SPATA41, SPATA6, SPATA6L, SPATA7, SPATC1L, SPATS1, SPATS2,
SPATS2L, SPC24, SPC25, SPCS1, SPCS2, SPCS3, SPCS3-AS1, SPDL1, SPECC1, SPECC1-DT, SPECC1L, SPECC1L-ADORA2A, SPEF1, SPEF2, SPEN, SPEN-AS1, SPESP1, SPG11, SPG21, SPHK1, SPHK2, SPIDR, SPIN1, SPIN2B, SPIN3,
SPINDOC, SPINT2, SPIRE1, SPIRE2, SPMIP4, SPNS1, SPNS2, SPOCD1, SPOCK1, SPON1, SPOPL, SPOUT1, SPPL2A, SPPL2B, SPPL3, SPR, SPRED1, SPRED2, SPRTN, SPRY1, SPRY2, SPRY4, SPRYD3, SPRYD4, SPRYD7,
SPSB3, SPSB4, SPTAN1, SPTB, SPTBN1, SPTBN4, SPTLC1, SPTSSA, SPTSSB, SPTY2D1, SPX, SQLE, SQLE-DT, SQSTM1, SRA1, SRCAP, SRCIN1, SRD5A1, SRD5A3, SRD5A3-AS1, SREBF1, SREBF2, SREK1, SREK1IP1, SRFBP1,
SRGAP1, SRGAP2, SRGAP2B, SRI, SRM, SRP14, SRP14-DT, SRP19, SRP54, SRP72, SRP9, SRPK1, SRPK2, SRPRA, SRPRB, SRPX2, SRR, SRRD, SRRM1, SRRM2, SRRM2-AS1, SRRM3, SRRM5, SRRT, SRSF1,
SRSF10, SRSF11, SRSF2, SRSF3, SRSF4, SRSF5, SRSF6, SRSF7, SRSF8, SRSF9, SRXN1, SS18, SS18L1, SS18L2, SSB, SSBP1, SSBP2, SSBP3, SSBP4, SSC4D, SSH1, SSH2, SSNA1, SSPN, SSR1,
SSR2, SSR3, SSR4, SSR4P1, SSRP1, SSU72, SSU72-AS1, SSX2IP, ST13, ST20, ST20-MTHFS, ST3GAL1, ST3GAL2, ST3GAL3, ST3GAL4, ST3GAL5, ST3GAL6, ST6GAL1, ST6GAL2, ST6GALNAC2, ST6GALNAC3, ST6GALNAC6, ST7-OT4, ST7L, ST8SIA1,
ST8SIA5, ST8SIA5-DT, ST8SIA6, STAG1, STAG1-DT, STAG2, STAG3, STAG3L3, STAG3L4, STAG3L5P, STAM, STAM-DT, STAM2, STAMBP, STAP2, STARD10, STARD3, STARD3NL, STARD4, STARD6, STARD7, STARD8, STARD9, STAT1, STAT2,
STAT3, STAT4-AS1, STAT5B, STAT6, STAU2, STC2, STEAP1, STEAP2, STEAP2-AS1, STEAP3, STIL, STIM1, STIM2, STIM2-AS1, STIP1, STK10, STK11, STK11IP, STK16, STK17A, STK17B, STK24, STK25, STK3, STK32A,
STK32B, STK32C, STK33, STK35, STK36, STK38L, STK4, STK4-DT, STK40, STKLD1, STMN1, STMN3, STMND1, STMP1, STN1, STOM, STOML1, STOML2, STON2, STOX1, STOX2, STPG1, STRADA, STRADB, STRAP,
STRIP2, STRN, STRN3, STRN4, STT3A, STT3A-AS1, STT3B, STUB1, STUB1-DT, STUM, STX11, STX12, STX16, STX16-NPEPL1, STX17, STX18, STX18-AS1, STX1A, STX2, STX3, STX4, STX5, STX5-DT, STX6, STX7,
STX8, STXBP1, STXBP3, STXBP4, STXBP5, STXBP5-AS1, STXBP5L, STYK1, STYX, STYXL1, SUB1, SUCLA2, SUCLA2-AS1, SUCLG1, SUCLG2-DT, SUCO, SUDS3, SUFU, SUGCT, SUGP1, SUGP2, SUGT1, SUGT1-DT, SUGT1P1, SUGT1P3,
SULF2, SULT2B1, SULT4A1, SULT6B1, SUMF2, SUMO1, SUMO2, SUMO3, SUN1, SUN2, SUPT16H, SUPT20H, SUPT3H, SUPT4H1, SUPT5H, SUPT6H, SUPT7L, SUPV3L1, SURF1, SURF2, SURF4, SURF6, SUSD4, SUSD5, SUV39H2,
SUZ12, SV2B, SVBP, SVIL, SVIL-AS1, SVIP, SVOP, SWI5, SWSAP1, SWT1, SYAP1, SYBU, SYCE1L, SYCE2, SYCE3, SYCP2, SYDE1, SYDE2, SYF2, SYMPK, SYN1, SYN3, SYNCRIP, SYNDIG1L, SYNE1,
SYNE2, SYNE3-AS1, SYNE4, SYNGAP1, SYNGR1, SYNGR2, SYNGR3, SYNGR4, SYNJ2, SYNJ2BP, SYNJ2BP-COX16, SYNM, SYNPO2, SYNPR, SYP, SYPL1, SYPL2, SYS1, SYS1-DBNDD2, SYT11, SYT12, SYT14, SYT17, SYT2, SYT6,
SYT7, SYT8, SYTL1, SYTL2, SYVN1, SZRD1, TAB1, TAB2, TACC1, TACC2, TACC3, TACO1, TACR1, TADA2A, TADA2B, TAF1, TAF10, TAF12, TAF13, TAF15, TAF1A, TAF1A-AS1, TAF1B, TAF1C, TAF1D,
TAF2, TAF3, TAF4, TAF4B, TAF5L, TAF6, TAF6L, TAF7, TAF8, TAF9, TAFA2, TAFA5, TAFAZZIN, TAGAP-AS1, TAGLN2, TAGLN3, TAL1, TALDO1, TAMM41, TANC1, TANGO2, TANGO6, TANK, TAOK1, TAOK2,
TAP1, TAP2, TAPBP, TAPT1, TAPT1-AS1, TARBP1, TARBP2, TARDBP, TARS1, TARS2, TARS3, TAS1R1, TASOR, TASOR2, TATDN1, TATDN2, TATDN3, TAX1BP1, TAX1BP1-AS1, TAX1BP3, TBC1D13, TBC1D14, TBC1D15, TBC1D16, TBC1D17,
TBC1D2, TBC1D20, TBC1D22A, TBC1D23, TBC1D24, TBC1D25, TBC1D2B, TBC1D30, TBC1D31, TBC1D32, TBC1D3P1-DHX40P1, TBC1D4, TBC1D5, TBC1D8, TBC1D8-AS1, TBC1D9, TBC1D9B, TBCA, TBCB, TBCC, TBCCD1, TBCD, TBCEL, TBCK, TBK1,
TBKBP1, TBL1X, TBL1XR1, TBL2, TBL3, TBP, TBPL1, TBX1, TBX10, TBX15, TBX2, TBX20, TBX21, TBX4, TBX6, TBXAS1, TCAF1, TCAIM, TCAM1P, TCEA2, TCEAL4, TCEAL8, TCEAL9, TCEANC2, TCF12,
TCF20, TCF25, TCF3, TCF4, TCF7, TCF7L1, TCF7L2, TCFL5, TCHP, TCP1, TCP11L1, TCP11L2, TCTA, TCTN1, TCTN3, TDG, TDH, TDH-AS1, TDP1, TDP2, TDRD3, TDRD7, TDRP, TEAD1, TEAD2,
TEAD3, TEAD4, TECPR1, TECPR2, TECR, TEDC1, TEDC2, TEDC2-AS1, TEF, TEFM, TEKT2, TELO2, Telomerase-vert, TEN1, TEN1-CDK3, TENM2, TENM3, TENT2, TENT4A, TENT4B, TENT5A, TENT5B, TENT5C-DT, TEP1, TEPSIN,
TERC, TERF1, TERF2, TERT, TES, TESC, TESK1, TESK2, TET1, TET2, TET3, TEX10, TEX14, TEX19, TEX2, TEX22, TEX261, TEX264, TEX30, TEX38, TEX48, TEX53, TEX9, TFAM, TFAP2A,
TFAP2C, TFAP4, TFB1M, TFB2M, TFDP1, TFE3, TFEB, TFG, TFIP11, TFIP11-DT, TFPI, TFPT, TFR2, TFRC, TGFA, TGFB1, TGFB1I1, TGFB2, TGFB3, TGFBI, TGFBR1, TGFBR3, TGFBRAP1, TGIF1, TGIF2,
TGIF2-RAB5IF, TGILR, TGM2, TGOLN2, TGS1, TH, THADA, THAP1, THAP10, THAP11, THAP2, THAP3, THAP4, THAP5, THAP6, THAP7, THAP7-AS1, THAP8, THAP9, THAP9-AS1, THBS1, THBS3, THBS3-AS1, THBS4, THBS4-AS1,
THEM4, THEM6, THG1L, THOC1, THOC2, THOC5, THOC6, THOC7, THOC7-AS1, THOP1, THRA, THRAP3, THSD4, THTPA, THUMPD1, THUMPD2, THUMPD3-AS1, THYN1, TIA1, TIAL1, TIAM1, TIAM1-AS1, TIAM2, TICAM1, TICRR,
TIFA, TIGAR, TIGD1, TIGD2, TIGD3, TIGD4, TIGD5, TIGD6, TIGD7, TIGIT, TILRLS, TIMCC, TIMELESS, TIMM10B, TIMM13, TIMM17A, TIMM17B, TIMM21, TIMM22, TIMM23B, TIMM29, TIMM44, TIMM50, TIMM8A, TIMM8B,
TIMM9, TIMMDC1, TIMP1, TIMP2, TIMP3, TINF2, TIPARP, TIPE2, TIPIN, TIPRL, TIRAP-AS1, TJAP1, TJP1, TJP3, TK1, TK2, TKFC, TKT, TLCD1, TLCD2, TLCD3A, TLCD3B, TLDC2, TLE1, TLE1-DT,
TLE3, TLE4, TLE5, TLE6, TLK1, TLK2, TLL1, TLL2, TLN1, TLN2, TLNRD1, TLR1, TLR5, TLR6, TM2D1, TM2D2, TM2D3, TM4SF1, TM4SF1-AS1, TM4SF19-AS1, TM7SF2, TM7SF3, TM9SF1, TM9SF3, TM9SF4,
TMA16, TMA7, TMBIM1, TMBIM4, TMBIM6, TMC4, TMC5, TMC6, TMC7, TMC8, TMCC1, TMCC1-DT, TMCC2, TMCC3, TMCO1, TMCO6, TMED1, TMED10, TMED2, TMED3, TMED4, TMED5, TMED8, TMED9, TMEFF2,
TMEM100, TMEM101, TMEM106B, TMEM106C, TMEM107, TMEM109-DT, TMEM11, TMEM11-DT, TMEM116, TMEM117, TMEM120A, TMEM120B, TMEM121, TMEM123, TMEM123-DT, TMEM126A, TMEM126B, TMEM127, TMEM128, TMEM129, TMEM131, TMEM131L, TMEM132A, TMEM134, TMEM135,
TMEM138, TMEM143, TMEM147, TMEM147-AS1, TMEM14B, TMEM14B-DT, TMEM14C, TMEM150A, TMEM150C, TMEM154, TMEM160, TMEM161A, TMEM161B, TMEM161B-DT, TMEM164, TMEM165, TMEM167A, TMEM167B, TMEM167B-DT, TMEM168, TMEM170A, TMEM170B, TMEM175, TMEM177, TMEM178B,
TMEM179, TMEM179B, TMEM18, TMEM18-DT, TMEM183A, TMEM184A, TMEM184B, TMEM185A, TMEM185B, TMEM186, TMEM187, TMEM191A, TMEM192, TMEM198, TMEM198B, TMEM200B, TMEM201, TMEM203, TMEM205, TMEM208, TMEM209, TMEM214, TMEM217, TMEM218, TMEM219,
TMEM220, TMEM220-AS1, TMEM221, TMEM222, TMEM223, TMEM229B, TMEM230, TMEM231, TMEM232, TMEM234, TMEM237, TMEM238, TMEM242, TMEM243, TMEM245, TMEM248, TMEM25, TMEM250, TMEM253, TMEM254, TMEM255B, TMEM256, TMEM258, TMEM259, TMEM260,
TMEM263, TMEM263-DT, TMEM266, TMEM267, TMEM268, TMEM275, TMEM30A-DT, TMEM33, TMEM38A, TMEM39A, TMEM39B, TMEM41A, TMEM41B, TMEM42, TMEM43, TMEM44, TMEM45A, TMEM50A, TMEM50B, TMEM51, TMEM51-AS1, TMEM53, TMEM54, TMEM59, TMEM59L,
TMEM60, TMEM62, TMEM63A, TMEM63B, TMEM63C, TMEM64, TMEM65, TMEM67, TMEM68, TMEM69, TMEM70, TMEM71, TMEM74B, TMEM79, TMEM80, TMEM82, TMEM87A, TMEM87B, TMEM8B, TMEM9, TMEM91, TMEM94, TMEM97, TMEM9B, TMF1,
TMOD1, TMOD2, TMPO, TMPO-AS1, TMPOP2, TMPPE, TMPRSS5, TMSB10, TMSB15B, TMSB4X, TMSB4XP4, TMT1A, TMT1B, TMTC2, TMTC3, TMTC4, TMUB1, TMUB2, TMX2, TMX2-CTNND1, TMX3, TMX4, TNC, TNFAIP1, TNFAIP3,
TNFAIP8, TNFRSF10B, TNFRSF10C, TNFRSF11B, TNFRSF12A, TNFRSF14, TNFRSF19, TNFRSF1A, TNFRSF1B, TNFRSF21, TNFRSF8, TNFSF12, TNFSF12-TNFSF13, TNFSF13, TNFSF9, TNIK, TNIP1, TNIP2, TNK2, TNKS, TNKS2, TNKS2-DT, TNNC2, TNNT1, TNNT2,
TNPO1, TNPO2, TNPO3, TNRC18, TNRC6A, TNRC6B, TNRC6C, TNRC6C-AS1, TNS2, TNS2-AS1, TNS3, TNXB, TOB1, TOB1-AS1, TOB2, TOE1, TOGARAM1, TOLLIP, TOLLIP-DT, TOM1, TOM1L1, TOM1L2, TOMM20, TOMM20L, TOMM22,
TOMM40, TOMM40L, TOMM5, TOMM6, TOMM7, TOMM70, TONSL, TOP1, TOP1MT, TOP2A, TOP2B, TOP3A, TOP3B, TOP6BL, TOPBP1, TOPORS, TOR1A, TOR1AIP1, TOR1B, TOR2A, TOR3A, TOX, TOX-DT, TOX4, TP53,
TP53BP1, TP53BP2, TP53I11, TP53I13, TP53I3, TP53INP2, TP53RK, TP53TG1, TP53TG5, TP73, TPCN1, TPCN2, TPD52, TPD52L1, TPD52L2, TPGS1, TPGS2, TPH2, TPI1, TPI1P2, TPK1, TPM1, TPM2, TPM3, TPM4,
TPMT, TPP1, TPP2, TPPP, TPPP3, TPR, TPRA1, TPRG1L, TPRKB, TPRN, TPST1, TPST2, TPT1, TPX2, TRA2A, TRA2B, TRABD, TRABD-AS1, TRABD2B, TRADD, TRAF1, TRAF2, TRAF3, TRAF3IP2, TRAF3IP2-AS1,
TRAF4, TRAF5, TRAF6, TRAF7, TRAIP, TRAJ25, TRAJ26, TRAJ29, TRAJ30, TRAJ56, TRAJ57, TRAJ7, TRAM1, TRAM2, TRAM2-AS1, TRAP1, TRAPPC1, TRAPPC10, TRAPPC11, TRAPPC12, TRAPPC13, TRAPPC14, TRAPPC2, TRAPPC2B, TRAPPC2L,
TRAPPC3, TRAPPC4, TRAPPC5, TRAPPC6A, TRAPPC6B, TRAPPC8, TRAPPC9, TRAV10, TRAV13-1, TRAV13-2, TRAV2, TRAV40, TRAV41, TRAV5, TRAV6, TRAV8-3, TRAV8-6, TRBV10-3, TRBV13, TRBV14, TRCR1, TRD-AS1, TRDD3, TRDMT1, TRERF1,
TREX1, TREX2, TRGV1, TRGV4, TRGV5P, TRGV7, TRGV9, TRIAP1, TRIB1, TRIB2, TRIB3, TRIL, TRIM11, TRIM13, TRIM14, TRIM16, TRIM16L, TRIM2, TRIM23, TRIM24, TRIM25, TRIM26, TRIM27, TRIM28, TRIM3,
TRIM32, TRIM33, TRIM35, TRIM36, TRIM37, TRIM39, TRIM41, TRIM45, TRIM46, TRIM47, TRIM5, TRIM52, TRIM56, TRIM59, TRIM65, TRIM69, TRIM7, TRIM8, TRIM9, TRIO, TRIOBP, TRIP10, TRIP11, TRIP12, TRIP13,
TRIP4, TRIP6, TRIQK, TRIR, TRIT1, TRMT1, TRMT10A, TRMT11, TRMT112, TRMT13, TRMT2A, TRMT44, TRMT5, TRMT6, TRMT61A, TRMT61B, TRMT9B, TRMU, TRNAU1AP, TRNP1, TRNT1, TROAP, TRPC1, TRPC2, TRPC3,
TRPC4AP, TRPM3, TRPM7, TRPM8, TRPV2, TRPV4, TRUB1, TRUB2, TSACC, TSC1, TSC2, TSC22D1, TSC22D1-AS1, TSC22D2, TSC22D3, TSEN15, TSEN34, TSEN54, TSFM, TSG101, TSGA10, TSHR, TSHZ1, TSKU, TSKU-AS1,
TSLIG1, TSLIG2, TSLIG3B, TSLIG3C, TSLP, TSN, TSNARE1, TSNAX, TSNAX-DISC1, TSNAX-DT, TSNAXIP1, TSPAN10, TSPAN11, TSPAN12, TSPAN14, TSPAN15, TSPAN17, TSPAN3, TSPAN31, TSPAN4, TSPAN5, TSPAN6, TSPAN7, TSPAN9, TSPEAR-AS1,
TSPO, TSPYL1, TSPYL2, TSPYL4, TSR1, TSR3, TSSC4, TSSK3, TSSK6, TST, TSTD2, TSTD3, TTBK1, TTBK2, TTC1, TTC12, TTC12-DT, TTC13, TTC14, TTC14-DT, TTC16, TTC17, TTC19, TTC21A, TTC21B,
TTC23, TTC23L, TTC23L-AS1, TTC24, TTC27, TTC28, TTC28-AS1, TTC3, TTC31, TTC32, TTC33, TTC34, TTC36-AS1, TTC38, TTC39A, TTC39B, TTC39C, TTC39C-AS1, TTC4, TTC41P, TTC5, TTC7A, TTC7B-AS1, TTC8, TTC9,
TTC9-DT, TTC9C, TTF1, TTF2, TTI1, TTI2, TTK, TTL, TTLL1, TTLL11, TTLL12, TTLL13, TTLL4, TTLL7, TTLL9, TTPA, TTPAL, TTYH3, TUB, TUBA1A, TUBA1B, TUBA1C, TUBA3FP, TUBA4A, TUBA8,
TUBB, TUBB2A, TUBB2B, TUBB3, TUBB4A, TUBB4B, TUBB6, TUBB8, TUBD1, TUBE1, TUBG1, TUBG2, TUBGCP2, TUBGCP3, TUBGCP4, TUBGCP5, TUBGCP6, TUFT1, TULP3, TULP4, TUSC2, TUSC3, TUT1, TUT4, TUT7,
TVP23B, TWF1, TWF2, TWF2-DT, TWNK, TWSG1, TWSG1-DT, TXLNA, TXLNB, TXN2, TXNDC11, TXNDC12, TXNDC15, TXNDC16, TXNDC17, TXNDC5, TXNDC9, TXNIP, TXNL1, TXNL4A, TXNL4B, TXNRD1, TXNRD2, TYK2, TYMP,
TYMS, TYRO3, TYSND1, TYW1, TYW1B, TYW2, TYW3, TYW5, TZMP1, U2AF1L4, U2AF2, U2SURP, U47924.2, UACA, UAP1, UAP1L1, UBA1, UBA2, UBA5, UBA52, UBA6, UBA6-DT, UBAC1, UBAC2, UBAC2-AS1,
UBALD1, UBALD2, UBAP1, UBAP1L, UBAP2, UBAP2L, UBASH3B, UBB, UBC, UBE2A, UBE2B, UBE2C, UBE2D2, UBE2D3, UBE2D4, UBE2E1, UBE2E2, UBE2E2-DT, UBE2E3, UBE2F, UBE2F-SCLY, UBE2G1, UBE2G2, UBE2H, UBE2I,
UBE2J1, UBE2J2, UBE2K, UBE2L5, UBE2L6, UBE2M, UBE2N, UBE2Q1, UBE2Q2, UBE2Q2P1, UBE2R2, UBE2S, UBE2T, UBE2V1, UBE2V1P4, UBE2V2, UBE2W, UBE2Z, UBE3A, UBE3B, UBE3C, UBE3D, UBE4B, UBFD1, UBIAD1,
UBL4A, UBL7, UBL7-DT, UBLCP1, UBN1, UBN2, UBOX5, UBP1, UBQLN1, UBQLN1-AS1, UBQLN4, UBR1, UBR2, UBR3, UBR4, UBR5, UBR7, UBTD1, UBTF, UBXN1, UBXN11, UBXN2A, UBXN2B, UBXN4, UBXN6,
UBXN7, UBXN8, UCHL1, UCHL1-DT, UCHL3, UCHL5, UCK1, UCKL1, UCP2, UEVLD, UFC1, UFD1, UFD1-AS1, UFL1, UFM1, UFSP1, UFSP2, UGCG, UGDH, UGDH-AS1, UGGT1, UGGT2, UGP2, UGT8, UHMK1,
UHRF1, UHRF2, UIMC1, ULBP1, ULBP2, ULBP3, ULK1, ULK2, ULK3, ULK4, UMAD1, UMPS, UNC119, UNC119B, UNC13B, UNC13D, UNC45A, UNC50, UNC5A, UNC5B, UNC5C, UNC80, UNC93B1, UNG, UNK,
UNKL, UNKL-AS1, UPF1, UPF2, UPF3A, UPF3B, UPK2, UPP1, UPP2, UPRT, UQCC1, UQCC2, UQCC3, UQCC4, UQCC5, UQCC6, UQCR10, UQCR11, UQCRB, UQCRB-AS1, UQCRC1, UQCRC2, UQCRFS1-DT, UQCRH, UQCRQ,
URB1, URB2, URGCP, URGCP-MRPS24, URI1, UROD, UROS, USB1, USE1, USF1, USF2, USF3, USH1G, USHBP1, USO1, USP1, USP10, USP11, USP12, USP13, USP14, USP15, USP18, USP19, USP2,
USP2-AS1, USP21, USP22, USP24, USP25, USP27X, USP27X-DT, USP28, USP3, USP3-AS1, USP30, USP32, USP33, USP34, USP34-DT, USP35, USP36, USP37, USP38, USP38-DT, USP39, USP4, USP40, USP42, USP43,
USP45, USP46, USP46-DT, USP47, USP48, USP49, USP5, USP54, USP6NL, USP6NL-AS1, USP7, USP7-AS1, USP8, USP9X, USPL1, UST, UTP11, UTP14A, UTP15, UTP18, UTP23, UTP25, UTP3, UTP4, UTP6,
UVSSA, UXS1, UXT, VAC14, VAMP1, VAMP2, VAMP3, VAMP4, VAMP7, VAMP8, VANGL1, VANGL2, VAPA, VARS1, VARS2, VASH1, VASH2, VASP, VAV2, VAV3, VAX1, VAX2, VBP1, VCF1, VCL,
VCP, VCPIP1, VCPKMT, VDAC1, VDAC2, VDAC3, VDR, VEGFA, VEPH1, VEZF1, VEZT, VGF, VGLL4, VHL, VIM, VIM-AS1, VIPAS39, VIRMA, VIRMA-DT, VKORC1, VLDLR, VLDLR-AS1, VMA12, VMA21, VMA22,
VMAC, VMP1, VOPP1, VPS13A, VPS13A-AS1, VPS13B, VPS13B-DT, VPS13C, VPS13D, VPS16, VPS18, VPS25, VPS26A, VPS26B, VPS26C, VPS28, VPS33A, VPS33B, VPS33B-DT, VPS35, VPS35L, VPS36, VPS37A, VPS37B, VPS37C,
VPS37D, VPS39, VPS41, VPS45, VPS4A, VPS4B, VPS50, VPS51, VPS52, VPS53, VPS54, VPS8, VPS9D1, VRK1, VRK2, VRK3, VRTN, VSIG10, VSIG10L, VSIR, VSNL1, VSTM2A, VSTM2L, VTA1, VTI1A,
VTI1B, VTRNA1-1, VTRNA1-2, VWA1, VWA3B, VWA5B1, VWA5B2, VWA8, VWA8-AS1, VXN, WAC, WAPL, WAPL-DT, WARS1, WARS2, WARS2-AS1, WAS, WASF1, WASF2, WASHC2A, WASHC2C, WASHC2FP, WASHC3, WASHC4, WASHC5,
WASL, WASL-DT, WBP1, WBP2, WBP4, WDCP, WDFY1, WDFY2, WDFY3, WDFY3-AS2, WDPCP, WDR1, WDR11, WDR11-DT, WDR12, WDR13, WDR17, WDR18, WDR19, WDR20, WDR24, WDR25, WDR26, WDR27, WDR3,
WDR31, WDR33, WDR35, WDR35-DT, WDR36, WDR37, WDR38, WDR4, WDR41, WDR43, WDR44, WDR45, WDR45B, WDR46, WDR47, WDR48, WDR49, WDR5, WDR53, WDR54, WDR55, WDR59, WDR5B, WDR6, WDR62,
WDR7, WDR70, WDR73, WDR74, WDR75, WDR77, WDR81, WDR82, WDR83, WDR83OS, WDR86, WDR86-AS1, WDR87, WDR89, WDR90, WDR91, WDSUB1, WEE1, WEE2-AS1, WFDC3, WFIKKN2, WHR1, WHRN, WHSC1L2P, WIPF1,
WIPF2, WIPF3, WIPI2, WIZ, WNK1, WNK2, WNK3, WNT1, WNT10A, WNT11, WNT2B, WNT3, WNT4, WNT5A, WNT5A-AS1, WNT5B, WNT6, WNT7A, WNT7B, WNT9A, WNT9B, WRAP53, WRAP73, WRNIP1, WSB1,
WSCD1, WTAP, WWC1, WWC2, WWC2-AS2, WWC3, WWOX, WWTR1, WWTR1-AS1, XAB2, XBP1, XIAP, XIST, XKR4-AS1, XKR9, XNDC1N, XPA, XPC, XPNPEP1, XPNPEP3, XPO1, XPO5, XPO6, XPO7, XPOT,
XPOTP1, XRCC1, XRCC2, XRCC3, XRCC4, XRCC5, XRCC6, XRN1, XRN2, XRRA1, XTBD1, XXYLT1, XYLB, XYLT1, XYLT2, YAE1, YAE1-DT, YAF2, YAP1, YAP1-DT, YARS1, YARS2, YBEY, YBX1, YBX2,
YBX3, YDJC, YEATS4, YES1, YIF1A, YIPF1, YIPF2, YIPF3, YIPF4, YIPF6, YIPF7, YJU2, YJU2B, YKT6, YLPM1, YME1L1, YOD1, YPEL1, YPEL3, YPEL5, YTHDC1, YTHDC2, YTHDF1, YTHDF2, YTHDF3,
YWHAE, YWHAG, YWHAH, YWHAH-AS1, YWHAQ, YWHAZ, YY1, YY1AP1, Y_RNA, Z82214.1, Z82244.2, Z93241.1, Z93930.2, Z93930.3, Z94721.1, Z95114.4, Z97205.2, Z97653.1, Z98752.4, Z99572.1, Z99774.1, Z99943.1, ZAR1, ZAR1L, ZBBX,
ZBED1, ZBED11, ZBED3-AS1, ZBED4, ZBED5, ZBED5-AS1, ZBED6, ZBED8, ZBED8L, ZBTB1, ZBTB10, ZBTB11-AS1, ZBTB12, ZBTB14, ZBTB16, ZBTB17, ZBTB18, ZBTB20, ZBTB20-AS5, ZBTB21, ZBTB22, ZBTB25, ZBTB26, ZBTB3, ZBTB33,
ZBTB34, ZBTB35, ZBTB37, ZBTB38, ZBTB39, ZBTB4, ZBTB40, ZBTB41, ZBTB44, ZBTB44-DT, ZBTB45, ZBTB46, ZBTB48, ZBTB49, ZBTB5, ZBTB7A, ZBTB7B, ZBTB7C, ZBTB8A, ZBTB9, ZC2HC1A, ZC2HC1C, ZC3H10, ZC3H11A, ZC3H12A,
ZC3H12C, ZC3H13, ZC3H14, ZC3H15, ZC3H18, ZC3H3, ZC3H4, ZC3H6, ZC3H7A, ZC3H7B, ZC3HAV1, ZC3HAV1L, ZC3HC1, ZCCHC10, ZCCHC12, ZCCHC14, ZCCHC17, ZCCHC18, ZCCHC2, ZCCHC24, ZCCHC4, ZCCHC7, ZCCHC8, ZCCHC9, ZCRB1,
ZCWPW1, ZCWPW2, ZDBF2, ZDHHC12, ZDHHC13, ZDHHC14, ZDHHC15, ZDHHC16, ZDHHC17, ZDHHC18, ZDHHC2, ZDHHC21, ZDHHC22, ZDHHC24, ZDHHC3, ZDHHC4, ZDHHC5, ZDHHC6, ZDHHC7, ZDHHC8, ZDHHC8BP, ZDHHC9, ZEB1, ZEB1-AS1, ZEB2,
ZEB2-AS1, ZER1, ZFAND1, ZFAND2A, ZFAND2A-DT, ZFAND2B, ZFAND3, ZFAND3-DT, ZFAND4, ZFAND5, ZFAND6, ZFAS1, ZFAT, ZFC3H1, ZFHX2, ZFHX3, ZFHX3-AS1, ZFP1, ZFP14, ZFP2, ZFP3-DT, ZFP30, ZFP36, ZFP36L1, ZFP36L2,
ZFP37, ZFP62, ZFP64, ZFP69, ZFP69B, ZFP82, ZFP90, ZFP91, ZFPL1, ZFPM1, ZFR, ZFTA, ZFTRAF1, ZFX, ZFX-AS1, ZFYVE1, ZFYVE16, ZFYVE19, ZFYVE21, ZFYVE26, ZFYVE28, ZFYVE9, ZGPAT, ZGRF1, ZHX1,
ZHX1-C8orf76, ZHX2, ZHX3, ZIC1, ZIC2, ZIC4, ZIC5, ZKSCAN1, ZKSCAN2, ZKSCAN2-DT, ZKSCAN3, ZKSCAN4, ZKSCAN5, ZKSCAN8, ZMAT1, ZMAT3, ZMAT5, ZMIZ1, ZMIZ1-AS1, ZMIZ2, ZMPSTE24, ZMYM2, ZMYM3, ZMYM4, ZMYM5,
ZMYM6, ZMYND10, ZMYND11, ZMYND12, ZMYND15, ZMYND19, ZMYND8, ZNF10, ZNF100, ZNF101, ZNF106, ZNF114, ZNF12, ZNF121, ZNF133, ZNF134, ZNF136, ZNF138, ZNF14, ZNF140, ZNF143, ZNF143-AS1, ZNF148, ZNF16, ZNF165,
ZNF174, ZNF18, ZNF180, ZNF181, ZNF182, ZNF184, ZNF185, ZNF189, ZNF19, ZNF195, ZNF2, ZNF20, ZNF200, ZNF202, ZNF207, ZNF211, ZNF212, ZNF213, ZNF213-AS1, ZNF214, ZNF217, ZNF219, ZNF22-AS1, ZNF224, ZNF225,
ZNF225-AS1, ZNF227, ZNF23, ZNF232, ZNF232-AS1, ZNF234, ZNF235, ZNF236, ZNF236-DT, ZNF24, ZNF248, ZNF25-DT, ZNF250, ZNF251, ZNF254, ZNF26, ZNF260, ZNF263, ZNF264, ZNF266, ZNF267, ZNF268, ZNF273, ZNF274, ZNF276,
ZNF277, ZNF280B, ZNF280C, ZNF280D, ZNF282, ZNF286A, ZNF286B, ZNF287, ZNF292, ZNF295-AS1, ZNF3, ZNF30, ZNF300, ZNF302, ZNF304, ZNF316, ZNF317, ZNF318, ZNF319, ZNF32, ZNF324B, ZNF326, ZNF329, ZNF331, ZNF333,
ZNF335, ZNF337, ZNF337-AS1, ZNF33A, ZNF33B, ZNF34, ZNF341, ZNF341-AS1, ZNF343, ZNF345, ZNF346, ZNF35, ZNF354A, ZNF354B, ZNF354C, ZNF358, ZNF362, ZNF365, ZNF367, ZNF37A, ZNF37BP, ZNF382, ZNF384, ZNF385A, ZNF391,
ZNF394, ZNF395, ZNF396, ZNF397, ZNF398, ZNF407, ZNF407-AS1, ZNF408, ZNF41, ZNF410, ZNF414, ZNF419, ZNF423, ZNF425, ZNF426, ZNF426-DT, ZNF428, ZNF429, ZNF43, ZNF430, ZNF432, ZNF433, ZNF433-AS1, ZNF436, ZNF436-AS1,
ZNF440, ZNF441, ZNF442, ZNF443, ZNF444, ZNF445, ZNF446, ZNF449, ZNF45, ZNF451, ZNF460, ZNF460-AS1, ZNF461, ZNF462, ZNF467, ZNF473, ZNF474, ZNF475, ZNF48, ZNF484, ZNF485, ZNF487, ZNF488, ZNF490, ZNF491,
ZNF496, ZNF497, ZNF500, ZNF503, ZNF503-AS2, ZNF506, ZNF511, ZNF511-PRAP1, ZNF513, ZNF514, ZNF516, ZNF516-AS1, ZNF516-DT, ZNF517, ZNF518A, ZNF519, ZNF521, ZNF524, ZNF526, ZNF527, ZNF529, ZNF529-AS1, ZNF532, ZNF536, ZNF543,
ZNF546, ZNF547, ZNF548, ZNF551, ZNF554, ZNF555, ZNF557, ZNF558, ZNF559, ZNF559-ZNF177, ZNF561, ZNF561-AS1, ZNF562, ZNF563, ZNF564, ZNF566, ZNF566-AS1, ZNF567, ZNF568, ZNF569, ZNF56P, ZNF57, ZNF570, ZNF573, ZNF574,
ZNF576, ZNF577, ZNF579, ZNF580, ZNF581, ZNF584, ZNF585B, ZNF589, ZNF592, ZNF593, ZNF594, ZNF594-DT, ZNF596, ZNF597, ZNF598, ZNF605, ZNF606, ZNF606-AS1, ZNF608, ZNF609, ZNF614, ZNF616, ZNF621, ZNF622, ZNF623,
ZNF625, ZNF627, ZNF628, ZNF629, ZNF638, ZNF639, ZNF641, ZNF644, ZNF646, ZNF649-AS1, ZNF652, ZNF652-AS1, ZNF653, ZNF654, ZNF655, ZNF664, ZNF668, ZNF669, ZNF670, ZNF670-ZNF695, ZNF672, ZNF674, ZNF674-AS1, ZNF675, ZNF678,
ZNF680, ZNF681, ZNF682, ZNF684, ZNF687, ZNF687-AS1, ZNF688, ZNF689, ZNF691, ZNF691-DT, ZNF692, ZNF692-DT, ZNF695, ZNF696, ZNF697, ZNF699, ZNF7, ZNF70, ZNF701, ZNF702P, ZNF703, ZNF704, ZNF706, ZNF708, ZNF709,
ZNF71, ZNF710, ZNF711, ZNF713, ZNF717, ZNF718, ZNF721, ZNF724, ZNF726, ZNF736, ZNF738, ZNF74, ZNF740, ZNF746, ZNF747, ZNF747-DT, ZNF749, ZNF75A, ZNF75D, ZNF76, ZNF764, ZNF767P, ZNF768, ZNF77, ZNF770,
ZNF771, ZNF772, ZNF773, ZNF775, ZNF775-AS1, ZNF778, ZNF778-DT, ZNF780A, ZNF780B, ZNF782, ZNF783, ZNF784, ZNF785, ZNF786, ZNF787, ZNF789, ZNF79, ZNF790, ZNF791, ZNF792, ZNF793, ZNF793-AS1, ZNF799, ZNF8, ZNF8-DT,
ZNF8-ERVK3-1, ZNF800, ZNF805, ZNF808, ZNF81, ZNF814, ZNF821, ZNF823, ZNF829, ZNF83, ZNF830, ZNF833P, ZNF837, ZNF839, ZNF84, ZNF84-DT, ZNF843, ZNF844, ZNF850, ZNF850-DT, ZNF852, ZNF853, ZNF860, ZNF862, ZNF865,
ZNF875, ZNF879, ZNF880, ZNF891, ZNF892, ZNF91, ZNF92, ZNFX1, ZNHIT1, ZNHIT2, ZNHIT3, ZNHIT6, ZNRD2, ZNRF1, ZNRF2, ZNRF3, ZNRF3-AS1, ZPR1, ZRANB2, ZRANB2-DT, ZRANB3, ZRSR2, ZSCAN12, ZSCAN16-AS1, ZSCAN18,
ZSCAN2, ZSCAN21, ZSCAN23, ZSCAN25, ZSCAN26, ZSCAN29, ZSCAN31, ZSCAN32, ZSCAN5A, ZSCAN5A-AS1, ZSCAN9, ZSWIM1, ZSWIM3, ZSWIM4, ZSWIM6, ZSWIM7, ZSWIM8, ZSWIM9, ZW10, ZWILCH, ZWINT, ZXDC, ZYG11B, ZYX, ZZEF1,
ZZZ3
